# Id1

Organism: Mus musculus
Source: miEAA, miRTarBase mature

microRNAs (9):
mmu-miR-106a-5p, mmu-miR-106b-5p, mmu-miR-17-5p, mmu-miR-206-3p, mmu-miR-20a-5p, mmu-miR-20b-5p, mmu-miR-3065-5p, mmu-miR-5101, mmu-miR-93-5p
